Organism: Bos taurus
Source: Gene Ontology annotations
Aspect: biological process
Evidence codes: IBA biological aspect of ancestor; IEA electronic annotation; ISS sequence or structural similarity

Genes annotated directly (2):
- CORO7 (coronin 7): involved in, IEA; IBA
- SFN (stratifin): involved in, ISS; IEA

Genes annotated directly: involved in, IBA (4):
FRMD1, PTPN14, PTPN21, SCHIP1

Genes annotated directly: involved in, IEA (4):
- TIAL1 (TIA1 cytotoxic granule associated RNA binding protein like 1)
- DLG5 (discs large MAGUK scaffold protein 5)
- ARRDC3 (arrestin domain containing 3)
- AARS1 (alanyl-tRNA synthetase 1)

GO term: positive regulation of hippo signaling
Any process that activates or increases the frequency, rate or extent of hippo signaling.
Identifier: GO:0035332
Synonyms: positive regulation of hippo signaling pathway
Parent terms: is a regulation of hippo signaling; is a positive regulation of intracellular signal transduction
Regulates: positively regulates hippo signaling
